Organism: Nakaseomyces glabratus CBS 138
Source: Gene Ontology annotations
Aspect: molecular function
Evidence codes: IEA electronic annotation

Genes annotated directly: enables, IEA (4):
CAGL0F02607g, CAGL0K10274g, ERG11, ERG5

Further genes annotated to more specific terms (1):
- CAGL0F08239g

GO term: monooxygenase activity
Catalysis of the incorporation of one atom of molecular oxygen (O2) into the substrate and the reduction of the other atom of O2 to water.
Identifier: GO:0004497
Parent terms: is a oxidoreductase activity
Child terms with annotated genes: 3-demethoxyubiquinol 3-hydroxylase activity (1); oxidoreductase activity, acting on paired donors, with incorporation or reduction of molecular oxygen, NAD(P)H as one donor, and incorporation of one atom of oxygen (1)
